Organism: Homo sapiens
Source: Probes & Drugs

Targets (10):
- GAA (alpha glucosidase): biochemical pActivity 4.55
- MAPT (microtubule associated protein tau): biochemical pActivity 5.05
- PTPN11 (protein tyrosine phosphatase non-receptor type 11): biochemical pActivity 5.05
- THRB (thyroid hormone receptor beta): biochemical pActivity 5.45
- LMNA (lamin A/C): biochemical pActivity 4.9
- ALOX15 (arachidonate 15-lipoxygenase): biochemical pActivity 5.1
- RAD51 (RAD51 recombinase): biochemical pActivity 5.43
- APAF1 (apoptotic peptidase activating factor 1): biochemical pActivity 4.84
- ALDH1A1 (aldehyde dehydrogenase 1 family member A1): biochemical pActivity 4.65
- DNAB: biochemical pActivity 5.26

Compound: PD230483
